microRNA set: protein localization to plasma membrane raft (GO:0044860)
Species: Mus musculus
Database: miEAA, GO Annotations indirect mature

microRNAs (3):
- mmu-miR-124-3p
- mmu-miR-15a-5p
- mmu-miR-7b-5p
